Organism: Saccharomyces cerevisiae S288C
Source: Gene Ontology annotations
Aspect: biological process
Evidence codes: IDA direct assay

Genes annotated directly (1):
- SPF1 (ion-transporting P-type ATPase SPF1): involved in, IDA PMID:30858337; IDA PMID:32541053; IDA PMID:32973005

GO term: extraction of mislocalized protein from ER membrane
The removal of a mislocalized protein from the endoplasmic reticulum (ER) membrane.
Identifier: GO:0140569
Parent terms: is a extraction of mislocalized protein from membrane
